absent right subclavian artery
Mus musculus, Mouse Genome Informatics, Mammalian Phenotype annotations of single-gene genotypes

absence of one of the two subclavian arteries; the right subclavian artery normally extends from the brachiocephalic artery to the right side of the body

Identifier: MP:0010486
Parent terms: is a abnormal right subclavian artery morphology

Genes whose perturbation gives this phenotype (3):
- Ece1 (endothelin converting enzyme 1): Ece1<tm1Reh>/Ece1<tm1Reh> PMID:9449665
- Edn1 (endothelin 1): Edn1<tm1Utj>/Edn1<tm1Utj> PMID:7615798
- Ednra (endothelin receptor type A): Ednra<tm1Ywa>/Ednra<tm1Ywa> PMID:9449664
